Organism: Homo sapiens
Source: Harmonizome dataset HPO Gene-Disease Associations
Set type: phenotype
Association: gene-phenotype associations by mapping disease genes to disease phenotypes
Measurement: association by data aggregation

Genes (9):
- ALG6 (ALG6 alpha-1,3-glucosyltransferase)
- DPAGT1 (dolichyl-phosphate N-acetylglucosaminephosphotransferase 1)
- DPM1 (dolichyl-phosphate mannosyltransferase subunit 1, catalytic)
- MGAT2 (alpha-1,6-mannosyl-glycoprotein 2-beta-N-acetylglucosaminyltransferase)
- MPI (mannose phosphate isomerase)
- PGM1 (phosphoglucomutase 1)
- PMM2 (phosphomannomutase 2)
- SERPINC1 (serpin family C member 1)
- SRD5A3 (steroid 5 alpha-reductase 3)

Gene list: reduced antithrombin iii activity
Link: http://compbio.charite.de/hpoweb/showterm?id=HP:0001976
